Organism: Rattus norvegicus
Source: Alliance of Genome Resources disease annotations
Evidence codes: IEA electronic annotation

Associated genes (9):
- Tnfrsf1a (TNF receptor superfamily member 1A): implicated via orthology, IEA based on TNFRSF1A (Hsa)
- Tlr2 (toll-like receptor 2): implicated via orthology, IEA based on TLR2 (Hsa) | marker via orthology, IEA based on TLR2 (Hsa)
- Cat (catalase): marker via orthology, IEA based on CAT (Hsa)
- Tnfrsf1b (TNF receptor superfamily member 1B): implicated via orthology, IEA based on TNFRSF1B (Hsa)
- Tlr4 (toll-like receptor 4): implicated via orthology, IEA based on TLR4 (Hsa)
- Il4r (interleukin 4 receptor): implicated via orthology, IEA based on IL4R (Hsa)
- Igf1 (insulin-like growth factor 1): implicated via orthology, IEA based on IGF1 (Hsa)
- Il17a (interleukin 17A): marker via orthology, IEA based on IL17A (Hsa)
- Tnf (tumor necrosis factor): implicated via orthology, IEA based on TNF (Hsa)

Further genes annotated to more specific terms (1):
- Pstpip1 (proline-serine-threonine phosphatase-interacting protein 1)

Disease: acne
A sebaceous gland disease characterized by areas of blackheads, whiteheads, pimples, greasy skin, and possibly scarring.
Identifier: DOID:6543
Synonyms: acne varioliformis; acne vulgaris; frontalis acne
Parent terms: is a Acneiform Eruptions; is a sebaceous gland disease
Child terms with annotated genes: PAPA syndrome (1)
